lip cancer
Danio rerio, Alliance of Genome Resources disease annotations

Identifier: DOID:8564
Synonyms: malignant neoplasm of commissure of lip; malignant neoplasm of external lip, not specified as upper or lower; malignant neoplasm of labial commissure of lip; malignant neoplasm of lip; malignant neoplasm of lip, external; malignant neoplasm of lip, inner aspect
Parent terms: is a oral cavity cancer; is a Lip Neoplasms
Evidence codes: IEA electronic annotation

Associated genes (1):
- il10 (interleukin 10): marker via orthology, IEA based on IL10 (Hsa)
